# phospholipid scramblase activity

Organism: Mus musculus
Source: Gene Ontology annotations
Aspect: molecular function
Evidence codes: IBA biological aspect of ancestor; IDA direct assay; IEA electronic annotation; IMP mutant phenotype; ISO sequence orthology; ISS sequence or structural similarity

Catalysis of the movement of phospholipids from one membrane bilayer leaflet to the other, by an ATP-independent mechanism.

Genes annotated directly (19):
- Ano3 (anoctamin 3): enables, IDA (occurs in experimentally modified cell in vitro) PMID:23532839; IDA (occurs in fetal thymocyte) PMID:23532839; IBA
- Ano4 (anoctamin 4): enables, IDA (occurs in experimentally modified cell in vitro) PMID:23532839; IDA (occurs in fetal thymocyte) PMID:23532839; IBA
- Ano6 (anoctamin 6): enables, IDA (occurs in fetal thymocyte) PMID:23532839; IMP (occurs in fetal thymocyte) PMID:23532839; IDA PMID:30785399; IDA PMID:39495104; 3 more
- Ano7 (anoctamin 7): enables, IDA (occurs in experimentally modified cell in vitro) PMID:23532839; IDA (occurs in fetal thymocyte) PMID:23532839; IBA
- Ano9 (anoctamin 9): enables, IDA (occurs in experimentally modified cell in vitro) PMID:23532839; IDA (occurs in fetal thymocyte) PMID:23532839; IBA
- Atg9a (autophagy related 9A): enables, ISS (has input 1,2-diacyl-sn-glycero-3-phosphocholine; has input 3-sn-phosphatidyl-L-serine(1-); has input 1,2-diacyl-sn-glycero-3-phosphoethanolamine zwitterion; part of phospholipid translocation; positively regulates autophagosome assembly); ISS (has input 1,2-diacyl-sn-glycero-3-phosphocholine; has input 1,2-diacyl-sn-glycero-3-phosphoethanolamine zwitterion; has input 3-sn-phosphatidyl-L-serine(1-); positively regulates autophagosome assembly; part of phospholipid translocation); IBA; IEA; 1 more
- Atg9b (autophagy related 9B): enables, ISS (has input 1,2-diacyl-sn-glycero-3-phosphocholine; has input 3-sn-phosphatidyl-L-serine(1-); has input 1,2-diacyl-sn-glycero-3-phosphoethanolamine zwitterion; part of phospholipid translocation; positively regulates autophagosome assembly); ISS (has input 1,2-diacyl-sn-glycero-3-phosphocholine; has input 1,2-diacyl-sn-glycero-3-phosphoethanolamine zwitterion; has input 3-sn-phosphatidyl-L-serine(1-); positively regulates autophagosome assembly; part of phospholipid translocation); IBA
- Plscr1 (phospholipid scramblase 1): enables, IEA; ISS; IBA; ISO
- Plscr1l1 (phospholipid scramblase 1 like 1): enables, IEA; ISO
- Plscr2 (phospholipid scramblase 2): enables, IEA; ISS (has input 1,2-diacyl-sn-glycero-3-phosphocholine); IBA; ISO
- Plscr3 (phospholipid scramblase 3): enables, IEA; ISS; IBA; ISO
- Plscr4 (phospholipid scramblase 4): enables, IEA; ISS (has input 1,2-diacyl-sn-glycero-3-phosphocholine; has input 3-sn-phosphatidyl-L-serine(1-)); IBA; ISO
- Plscr5 (phospholipid scramblase family, member 5): enables, IEA; IBA
- Tmem41b (transmembrane protein 41B): enables, ISS (has input 1,2-diacyl-sn-glycero-3-phosphocholine; has input 1,2-diacyl-sn-glycero-3-phosphoethanolamine zwitterion; positively regulates autophagosome assembly; part of phospholipid translocation); ISS (has input 1,2-diacyl-sn-glycero-3-phosphocholine; part of phospholipid translocation; occurs in endoplasmic reticulum membrane; occurs in endomembrane system); ISS (part of phospholipid translocation; has input 1,2-diacyl-sn-glycero-3-phosphocholine; has input 3-sn-phosphatidyl-L-serine(1-); has input 1,2-diacyl-sn-glycero-3-phosphoethanolamine zwitterion; has input cholesterol); IEA; 1 more
- Tmem63b (transmembrane protein 63b): enables, IDA PMID:39217145; IDA PMID:39424995; IEA; ISO
- Vdac2 (voltage-dependent anion channel 2): enables, ISO
- Vmp1 (vacuole membrane protein 1): enables, ISS (has input 1,2-diacyl-sn-glycero-3-phosphocholine; has input 1,2-diacyl-sn-glycero-3-phosphoethanolamine zwitterion; part of phospholipid translocation; positively regulates autophagosome assembly); IBA; IEA; ISO
- Xkr4 (XK related 4): enables, ISO
- Xkr9 (XK related 9): enables, ISO

Genes annotated directly: enables, ISS; IEA; ISO (5):
Clptm1l, Serinc2, Serinc3, Serinc5, Xkr8

Identifier: GO:0017128
Parent terms: is a intramembrane lipid carrier activity
